GO term: core TFIIH complex portion of holo TFIIH complex
Species: Arabidopsis thaliana
Database: Gene Ontology annotations
Description: The core TFIIH complex when it is part of the general transcription factor TFIIH.
Identifier: GO:0000438
Synonyms: SSL2-core TFIIH complex portion of holo TFIIH complex
Parent terms: is a transcription factor TFIIH core complex; part of transcription factor TFIIH holo complex
Aspect: cellular component
Evidence codes: IBA biological aspect of ancestor

Genes annotated directly (1):
- GTF2H2 (general transcription factor II H2): part of, IBA
